Organism: Sus scrofa
Source: Gene Ontology annotations
Aspect: biological process
Evidence codes: IEA electronic annotation; ISS sequence or structural similarity

Genes annotated directly (3):
- C9orf78: involved in, IEA
- HORMAD1 (HORMA domain containing 1): involved in, ISS; IEA
- IHO1 (interactor of HORMAD1 1): involved in, IEA

GO term: regulation of homologous chromosome segregation
Any process that modulates the rate, frequency, or extent of homologous chromosome segregation, the cell cycle process in which replicated homologous chromosomes are organized and then physically separated and apportioned to two sets during the first division of the meiotic cell cycle. Each replicated chromosome, composed of two sister chromatids, aligns at the cell equator, paired with its homologous partner; this pairing off, referred to as synapsis, permits genetic recombination. One homolog (both sister chromatids) of each morphologic type goes into each of the resulting chromosome sets.
Identifier: GO:0060629
Parent terms: is a regulation of chromosome segregation; is a regulation of reproductive process
Regulates: regulates homologous chromosome segregation
